# ZNF490 (zinc finger protein 490)

Organism: Homo sapiens
Source: ChEA3 tissue library, other lower GI
Content: genes co-expressed with the factor in samples of this tissue

Co-expressed genes (300):
RASGRP3, KIF6, MORN3, VPS53, ZNF583, PCBD2, CACNA1A, LARP1B, TRIM72, RP5-994D16.11, EFCAB11, CDKAL1, AIRIM, DISP2, SLC27A5, PAAF1, GNB5, SPATA33, CIMIP6, ZNF273, CFAP161, EMC3-AS1, AHI1, ZNF7, LRRC69,
TSPAN10, C12orf43, CFAP107, XRRA1, DNAAF4, YIPF4, H2AC19, ZYG11A, HMGB1P39, PGBD4, RP11-229P13.2, B3GALT1, CSF2RA, CFAP97D1, CFAP96, BCDIN3D, NUGGC, RP11-113C12.4, MAPK9, MYCBPAP, AC073065.3, SYNE4, ARHGAP8, ICAM2, RP3-449O17.1,
FBXO36, PTGR2, ZNF791, CFAP251, TSLIG1, EFCAB12, GABPB2, HINFP, H2BC15, ANKRD18A, SIRT5, PPP2R3C, LPO, CMTM7, ZNF506, SYNPO2L, NUBPL, CABYR, TMEM161B, IFT54, MAPDA, CTD-2026D20.3, CFAP126, CFAP144, ZBTB25,
SPACA9, ZNF8, HSPA4L, CWF19L2, AFMID, GDPGP1, C11orf97, AC073551.1, LA16C-431H6.6, SCIMP, KCNE1, FAM221A, SNX22, FCRL2, TSLIG3C, CCDC78, TUBD1, SPA17, CIMIP5, LIN52, DDX25, IL12RB1, PSENEN, SHOX, NMNAT1,
ZBTB8A, ZRSR2, CFAP276, CATSPER2P1, XPNPEP3, ZNF665, XXBAC-BPG111L9.8, DMKN, FBXL20, NPFFR1, IHO1, MOCS3, RAD51C, RP11-15G8.1, UPF2, POLB, LRTOMT, GIGYF2, DNALI1, BBOF1, LRCH3, SPEF1, OLA1P3, ZDHHC24, MTDH,
MNAT1, CAPSL, KCNJ5, STPG1, RSBN1L, WDR70, DDX46, CDHR4, KIF27, RASEF, PKD2L2, ECD, GRK4, RP11-209M4.1, EIF5B, PLEKHD1, XXBAC-BCX105G6.12, TMEM192, PSMD14, TRAPPC2, SYAP1, TVP23C, STX17, ZNF396, RNF168,
IZUMO2, AARD, SNTN, CCDC90B, RHEX, ALG14, DNMT1, MMACHC, GLB1L3, TAF1D, PIERCE1, LRRIQ1, RP11-467J12.4, ZNF277, HOATZ, C2orf81, ZC3H6, LRRC46, FBXL18, CR1L, RP11-709A23.2, SPMIP6, ZBTB3, LRRC37A7P, CA5A,
GAPDHP72, C15orf40, CEBPZOS, NBPF9, RSPH3, C5AR2, FRMPD2, MPLKIP, CEACAM8, CCDC34, SLC19A4P, RSRC1, TFB1M, RSRC2, CCL22, CHST12, RRP12, CEP104, NRDE2, VENTX, HOXB7, LDLRAD1, PDCL, ZNF527, SLC35E3,
ZNF80, RASGEF1B, CCDC170, USP8, GINS4, GTF2IRD2, NCALD, TOGARAM2, NKAP, DUSP28, MCPH1, C1orf35, UQCRHL, CFAP95, OR1AB1P, RPL29P25, FBXO48, ZNF716, MPHOSPH8, EMX2, NDUFV3, RP11-347C12.3, WDR31, TUBA4B, DKC1,
DNAAF1, TMEM265, C8orf44, TPPP3, RNASEK-C17orf49, CCDC81, CIBAR2, RAB36, SRRM1, DRC3, TMEM116, DRC10, RSPH1, SVIP, CHAF1B, LIPC, CAPS, CIMAP3, ZFP64, FAM133B, C2orf92, HS3ST1, RP1, NAPSB, DYNC2I1,
SRGAP1, MPHOSPH6, ZNF26, CYP20A1, IZUMO1, TLCD2, PHACTR4, KNOP1, CEP112, PRMT9, EXOSC6, FBXL2, DHRS7B, FAM153CP, TMEM145, SDCCAG8, C21orf58, ADGB, TRIM7, DYNLRB2, GPAA1P2, ZC3H8, RSKR, SLC9A7, NOL9,
MCF2L2, ERCC4, AL928654.7, SLC25A53, PCLAF, CWF19L1, DRC4, SLC50A1, KIF9, CCDC180, RASGRP4, SYF2, POU4F2, NARF, RPL7L1, RIMS2, MTHFD2P1, H2BC8, DYDC2, SEMA6B, RRAD, AMD1P4, DOCK8-AS1, TRIM73, TAS2R4
